Gene set: PMC7772531-mmc1.xlsx-DOWN LGG - UP GBM-Unnamed 1
Species: Homo sapiens
Database: Enrichr library Rummagene signatures
Study: PMC7772531
Set type: gene sets mined from supplementary tables of open-access papers
Resource: https://rummagene.com/

Labelled up (40):
- FLT3LG (fms related receptor tyrosine kinase 3 ligand)
- ITGA11 (integrin subunit alpha 11)
- ERBB4 (erb-b2 receptor tyrosine kinase 4)
- LAMA4 (laminin subunit alpha 4)
- PDGFRB (platelet derived growth factor receptor beta)
- THBS3 (thrombospondin 3)
- COL6A2 (collagen type VI alpha 2 chain)
- COL1A1 (collagen type I alpha 1 chain)
- ITGA1 (integrin subunit alpha 1)
- FGF7 (fibroblast growth factor 7)
- ANGPT1 (angiopoietin 1)
- EREG (epiregulin)
- FGF5 (fibroblast growth factor 5)
- DDIT4 (DNA damage inducible transcript 4)
- ITGA7 (integrin subunit alpha 7)
- LPAR3 (lysophosphatidic acid receptor 3)
- IL7 (interleukin 7)
- CSF1R (colony stimulating factor 1 receptor)
- COL6A3 (collagen type VI alpha 3 chain)
- VEGFA (vascular endothelial growth factor A)
- PDGFA (platelet derived growth factor subunit A)
- CSF1 (colony stimulating factor 1)
- ITGA10 (integrin subunit alpha 10)
- FGFR3 (fibroblast growth factor receptor 3)
- EFNA5 (ephrin A5)
- FN1 (fibronectin 1)
- HGF (hepatocyte growth factor)
- COL6A1 (collagen type VI alpha 1 chain)
- ITGA2 (integrin subunit alpha 2)
- CREB3L2 (cAMP responsive element binding protein 3 like 2)
- PDGFRA (platelet derived growth factor receptor alpha)
- GNG2 (G protein subunit gamma 2)
- COL4A6 (collagen type IV alpha 6 chain)
- GHR (growth hormone receptor)
- IL6 (interleukin 6)
- EGF (epidermal growth factor)
- THBS4 (thrombospondin 4)
- COL1A2 (collagen type I alpha 2 chain)
- LPAR6 (lysophosphatidic acid receptor 6)
- LPAR1 (lysophosphatidic acid receptor 1)
